Organism: Homo sapiens
Source: Enrichr library Virus-Host PPI P-HIPSTer 2020
Set type: human proteins that interact, or are predicted to interact, with a virus or viral protein
Resource: http://phipster.org/

Genes (40):
- TRGV3 (T cell receptor gamma variable 3)
- STMN4 (stathmin 4)
- TPM4 (tropomyosin 4)
- LILRB2 (leukocyte immunoglobulin like receptor B2)
- GRB2 (growth factor receptor bound protein 2)
- VPREB3 (V-set pre-B cell surrogate light chain 3)
- CTNNB1 (catenin beta 1)
- MPZL3 (myelin protein zero like 3)
- GBP2 (guanylate binding protein 2)
- IGSF9 (immunoglobulin superfamily member 9)
- STAT3 (signal transducer and activator of transcription 3)
- CD8B (CD8 subunit beta)
- CTLA4 (cytotoxic T-lymphocyte associated protein 4)
- CD101 (CD101 molecule)
- NPM1 (nucleophosmin 1)
- KIR3DS1 (killer cell immunoglobulin like receptor, three Ig domains and short cytoplasmic tail 1)
- YWHAE (tyrosine 3-monooxygenase/tryptophan 5-monooxygenase activation protein epsilon)
- VARS1 (valyl-tRNA synthetase 1)
- STX2 (syntaxin 2)
- BRCA1 (BRCA1 DNA repair associated)
- YWHAG (tyrosine 3-monooxygenase/tryptophan 5-monooxygenase activation protein gamma)
- LILRB1 (leukocyte immunoglobulin like receptor B1)
- MXRA8 (matrix remodeling associated 8)
- VSTM2B (V-set and transmembrane domain containing 2B)
- GBP4 (guanylate binding protein 4)
- GBP6 (guanylate binding protein family member 6)
- STAT1 (signal transducer and activator of transcription 1)
- YWHAB (tyrosine 3-monooxygenase/tryptophan 5-monooxygenase activation protein beta)
- FN1 (fibronectin 1)
- ARHGEF4 (Rho guanine nucleotide exchange factor 4)
- SRC (SRC proto-oncogene, non-receptor tyrosine kinase)
- GBP3 (guanylate binding protein 3)
- IGSF8 (immunoglobulin superfamily member 8)
- SFN (stratifin)
- YWHAZ (tyrosine 3-monooxygenase/tryptophan 5-monooxygenase activation protein zeta)
- VCAM1 (vascular cell adhesion molecule 1)
- CD8A (CD8 subunit alpha)
- APP (amyloid beta precursor protein)
- YWHAH (tyrosine 3-monooxygenase/tryptophan 5-monooxygenase activation protein eta)
- YWHAQ (tyrosine 3-monooxygenase/tryptophan 5-monooxygenase activation protein theta)

Gene set: Influenza A virus (A/California/07/2009(H1N1)) HA1 (gene: HA)
